Organism: Homo sapiens
Source: DisGeNET, all sources
Class: Finding

Score 0.3 or more (1):
- PAX6 (paired box 6)

Score 0.1 to 0.3 (24):
CACNA1F, CNGA3, GNAT2, MC1R, MITF, GPR143, OCA2, PDE6C, PDE6H, RPGR, TYR, WT1, IKBKG, GDF3, HPS5, ATF6, SLC45A2, CNGB3, HPS4, SLC38A8, CFAP418, SLC24A5, BLOC1S3, GDF6

Disease: Foveal hypoplasia (finding)
UMLS: C2673946
